Organism: Homo sapiens
Source: Harmonizome dataset GeneRIF Biological Term Annotations
Set type: biological term
Association: gene-biological term associations from literature-supported statements describing functions of genes
Measurement: association by literature curation

Genes (1216):
HBS1L, SLC40A1, XPC, AKAP13, AGER, DRD2, PCLO, FGA, GALNT11, LEPR, HSPA5, LYPLAL1, SPINK5, EDNRA, POLB, ABCC4, BCL2, COL1A1, BTNL2, CXCR5, CXCL13, IL23R, NFKBIL1, MMP1, ABCG1,
CFAP251, ACADM, CILP, ALAD, GCH1, FYN, PHTF1, TXN, DLX1, GSC, WWOX, CYP2D6, GABRA1, ADAM12, FGFR2, SULT1A1, BLK, CASP8, SEMA5A, STK39, CRTAP, ERCC5, SALL1, SNX29, LEP,
TMPRSS9, MYT1L, KL, IFNL4, ADA, DEFB1, PSMD7, HNF1A, GALR3, PPP1R1B, ROPN1, LEPQTL1, THEMIS2, GSTA4, ANKK1, TNFRSF10A, RAD18, MIR423, LHX3, NINJ2, ABCA1, FBN1, FCGR2C, ATG4A, PRM1,
LTA, CHRM2, CLDN14, TRIB1, NOS2, NEGR1, VLDLR, SMAD7, ABCG2, PLA2G4A, KLK5, GPX4, NR3C1, ALDH7A1, ITGAV, GGH, MIR126, CCN2, ADM, FASLG, APC, FCN2, GSTM1, EDN1, KIF1B,
ERBB4, CDKN2B, POLR1G, MSH6, PITX2, COL6A1, CARD9, MYH14, CDKN2A, SLC8A1, TTC12, FCGR3A, SLC38A8, FMR1, HTR2C, APOC3, GHRL, WDFY4, GPBAR1, FDPS, IL4, SEL1L, PICALM, KITLG, BACE1,
CAV1, L2HGDH, HBA1, F2, QPCTL, BAG6, MMP8, LGSN, MLH1, APLN, BLVRA, FURIN, IL5RA, CHRNB2, PACRG, MICAL3, IL16, IGF1R, IL22, COL6A4P1, CALCRL, DIO2, UMOD, G6PC2, IDH1,
PGLYRP1, ZNF365, HPN, ACSM1, IL17RA, OLIG2, IGF2, SLC16A1, NOS1AP, GNAI2, DBH, CXCL8, EXO1, KDR, TNK2, CPT1B, PHGDH, SRD5A2, AUTS2, SLC7A5, MTNR1B, COL1A2, C9orf72, LRP8, TNFRSF11B,
ZFPM2, HHIP, OPRK1, CRHBP, DMBT1, TBX1, FAAH, SFRP1, SLC30A8, CX3CR1, BAG5, ITGB3, CYP21A2, SSBP2, TNFRSF10B, VNN1, ADCY5, RARRES2, CFH, GATA3, SMAD4, TAS2R13, IL13, C1QB, BRAP,
FCER2, SNCA, CCL5, CUL5, KPNA3, NPS, FDFT1, PGR, XRCC3, INSR, CDH23, PPARA, PEMT, UGT1A, ENPP1, LRP1, DAPK1, FRMD4B, HBB, TPMT, NKX2-1, KCNE3, TSHR, CD6, SLC12A6,
ADRB1, NFE2L2, ICAM1, CYSLTR1, SMAD2, GLYAT, PECAM1, APLNR, NFKBIE, CREB1, ACE, TAF1, VCP, KMT5A, GARIN1B, GIP, HOXA7, PTPN22, MX1, CCNA2, DRD3, MYLIP, XRCC1, PAX9, ADRA1A,
REN, GCLC, AHSP, CEP63, FCGR2B, GRIN1, OPRL1, SYCP3, PRDM16, SCGB1A1, BST1, PROCR, TMEM163, DSCAML1, NPY2R, HNMT, MICA, APOB, IFIH1, YAP1, SFTPC, HOXD13, SLCO1B3, GSR, PAPPA,
CFHR1, MTTP, MTRR, KCNH2, TP63, MBL2, BCO1, PPARD, CILP2, PON2, MARK1, SLC22A4, NKX2-5, CYP2C8, SPI1, P2RX7, CPB2, FOXA1, WT1, PLAU, PTPN1, HLA-DRB4, PBX4, APOA2, ATP10D,
MIR520H, KLK12, SIGMAR1, TIMP1, CYP3A4, ICAM3, MSH2, KCNJ11, ADRB3, TGFBR2, WWC1, HTR5A, FER, CR1, TNFSF8, IFNAR2, ABCB4, GPC5, GHSR, CD226, BCL11A, PTPN2, LIMK1, PINK1, CCL22,
TRPC6, POLG, SAA1, OPCML, PTGFR, GHRH, TAP2, MT2A, CYBA, TENT5A, HNF4A, INSIG2, TPH2, BDNF, SGO1, CES1, ITPA, MCM7, WDR72, UCP2, HOXD9, HLA-DRB1, DISC1, GRK2, BMP6,
ERBB2, AURKA, DOCK4, PLXNA2, SLC38A4, LINGO1, CAT, UBQLN1, TCIM, PI3, ADAM33, GSDMB, DNMT3A, TOX3, FCER1A, MIR125A, GCK, GDNF, AKR1D1, IKZF3, NOS1, HPSE, HOXD11, KMO, HGF,
EZH2, CYP17A1, CASQ1, SLC6A15, ADIPOQ, CETP, CYP27B1, HMCN1, TNFSF13B, FOXP3, NAMPT, PPP2R2B, PRL, BIRC5, CYP8B1, DGCR2, COX10, SLC22A2, ITPKC, MC4R, S100A8, STAT4, CCL17, NPR3, HSPA8,
MIR1206, CNR2, MRE11, ZPR1, ZFHX3, SLC26A4, ORC3, TPH1, HLA-DRA, CASP9, CLEC16A, EGLN1, PTX3, ADH1C, ELMO1, OPTN, IL18RAP, COBLL1, IL33R, IL1R1, GH1, POMC, DLGAP1, LRP1B, MADD,
CLRN3, CYP2C19, AADAT, CYP2E1, RASSF3, SPARC, MATN1, CD33, NCAN, AHSG, SOST, GH2, LHB, TFAM, HABP2, SELENOP, HERC2, FTO, PMS2, SERPINE2, NEU2, FGB, SLC22A9, MGST1, HDAC1,
PDGFC, DNMT3L, HLA-B, RET, ABCC2, DTNBP1, CDKN1B, PLA2G7, LILRA2, SFTPD, CRHR1, SELP, MPO, FADS1, PCSK9, PRKCH, ANG, DAZL, TRPC4, TLR1, PCSK1, TNIP1, ALOX12, HDAC3, MIA3,
IDH2, EGFR, SOD2, TMEM121, PNPLA3, GNAS, CCND1, GRM3, HLA-G, WNT2, PIGK, SOD1, POSTN, HLA-DQA1, GJD2, IL6R, HLA-DOA, OLR1, ENG, PFN1, LMNB1, CYP4F2, FSHB, HTRA1, TM6SF2,
KCNQ1, DAOA, CD1A, NRXN1, CDK5, CLOCK, IRF4, CD14, PRKCZ, MEF2C, ABCC11, HCP5, GIPC1, XRCC2, AHRR, MMP12, MUTYH, IL12RB1, CNTLN, ADORA3, ODC1, ETS1, ERAP1, LY86, MDM4,
LHCGR, GNB3, TLR4, CHRNA2, MYO7A, SOD3, HMGXB4, NLRP7, IL6, TP53INP2, KLF14, ALDH1B1, CNTN2, NPC1L1, SUMO4, SCNN1B, CASP7, CFI, IKZF1, ARID5B, SLC22A5, GFPT2, GDF5, SLC23A1, GRM7,
VEGFA, CYP39A1, DKK1, PLG, OR7G3, APOM, SLC6A4, TOR1A, GABRB3, FADS2, CD209, PHRF1, ADIPOR1, MUC5AC, RUNX2, NUDT15, PTEN, NF1, SPTBN1, EDARADD, EPX, MFSD2A, HHEX, IRS3P, GPX3,
LTA4H, NINJ1, DNASE1L3, ETV6, MTNR1A, UGT2B15, CD55, MYH9, CASR, NFKB1, KCNE5, HSD11B1, PDE11A, TNFRSF18, OPA1, EPHX2, CYP46A1, SRD5A1, NEIL1, MFN2, IGF1, HJV, MIR502, CYP11A1, USF1,
LRP6, EGF, IQGAP2, PSMA6, OAS1, TLR10, IGF2R, CCR5, TRIT1, SPP1, LPL, FN1, PLCE1, GCKR, XIAP, STAT5B, INS, APOE, CASP3, REL, ALAS2, RAB29, KIFAP3, SERPINH1, HTR2A,
TACR3, NRG1, CHRNA5, PTCH1, GABRA6, TCF4, RNF114, NRXN3, IL18, RPTOR, MIR34B, SERPINA12, SLC44A2, ADH7, EDNRB, CD28, HMGA2, CPVL, BIK, HBG1, ADH5, SMARCB1, TIMP3, SLC6A2, JAZF1,
C5, LUM, PDCD5, F8, LSP1, FOXP2, TNC, ERCC4, MDM2, CHRNA6, BCLAF1, MIR122, TSEN15, HTR1A, TSPO, RUNX1, CHRNB3, MMP13, TNFSF10, CYP2C9, KIT, ANGPT1, PTGS2, MIR608, HOXD12,
ALOX5, ARHGAP10, SH2B3, KCNJ5, ZBTB38, ME2, VHL, KCNE1, SLC2A9, ABCB5, PEBP1, LGALS3BP, CCDC38, REST, OLIG3, NPAS2, RBP4, APH1B, SGK1, IL7R, TNFSF15, ADIPOR2, MFGE8, BRD2, TNFAIP3,
SIM1, HTR4, SHANK3, RNASE3, SHBG, MIR196A2, ICOSLG, SNAPC4, BIN1, LIPC, EPC1, TAGAP, CDKN2B-AS1, CHRNB4, GSK3B, SH3PXD2A, TERT, GAD1, ITGB4, CD320, LIG1, CDH1, CD36, SOAT2, SLC22A12,
ACAT1, C1QA, ERCC1, SIRT1, DCC, VCAM1, CNOT1, SLC1A1, FGF10, CRP, DIO1, HTR6, SLC22A1, CD24, BARD1, IL2RA, TFAP4, MAP3K1, GATA2, MAPK14, RAB5B, CD53, RETN, PON1, UGT1A1,
BMP2, CNR1, NTRK1, HFE, DNAH8, OPRM1, CLU, MYOC, TOMM40, NR1H4, NPHP4, PDE4D, SMOC2, CFHR4, TLR8, MUC5B, MIR146A, SLC2A4, GGCX, SIPA1, MGMT, FCGR2A, HSPA4, SLC45A2, FSHR,
GOSR2, TRIB2, SLC6A3, BLMH, ADORA2A, HLA-C, DRD4, MMP3, RXRA, ORMDL3, SLCO1B1, CYP1A1, ADARB2, FOXE1, IDE, CA6, SLC12A3, XRCC6, PDGFRL, WNT4, FTCDNL1, HPSE2, MIR335, PROC, IFNL3,
MYC, ERCC2, DDX6, CARD14, TLR9, LCT, RGS6, CRELD1, F5, TAB2, GABRG2, TIRAP, MOV10, TSPAN18, PDE8B, PVT1, MYCL, NCALD, CDNF, SLC13A3, PCDH15, IFNAR1, IL12B, SUOX, PDCD1,
CNTF, ABLIM1, NLRP1, IRS2, COL4A1, PROX1, WRN, CCL8, SPRR2B, SLC17A3, GLO1, ESR1, TG, ROBO4, HMOX2, MTHFD1, OXTR, MST1, FCRL3, FST, IRS1, CYP4V2, ACKR1, AXIN2, HTR3A,
PTH, TNFRSF1B, ACSL4, SERPINF1, XYLT1, C3, KCNJ1, CALCOCO2, ZNF804A, CXCL12, MAOB, SP1, SCN10A, CACNA1H, NOX4, IGFBP3, IDDM17, COL11A2, CCL2, CHKB, SORCS1, AGRP, TCF7L2, RAG1, GAL3ST1,
GGT1, SFTPB, VKORC1, PMM2, NLRP2, GLIS1, ST3GAL4, IL1RN, CACNA1C, SLC29A1, TBX21, CD58, ESR2, LBX1, SLC1A2, TRPS1, STX1A, CYP24A1, TNF, TAP1, HSD3B2, FABP3, GJA4, CHRNA4, ARMS2,
IGF2BP2, GABRB2, GIT1, MIR137, SLCO2B1, UGT2B17, BMP4, ID3, CYP7A1, RLN2, DNASE2, ZC3HAV1, MSH3, CLPTM1L, IFNE, PARP1, NOTCH2, MIR1827, MTDH, VDR, TRAF1, IFNG, KCNK17, LDLR, BRMS1,
CDA, CD40, EPO, PDE3A, APEX1, THRB, TYMS, CCNE1, POU4F3, CHEK2, TREH, LAMC1, HBG2, SH2B1, CDKAL1, CCN1, PITX3, C5AR2, ABCA2, FPR1, TERC, CALHM1, WNT3, FAS, BRCA2,
CYP1B1, ALK, NEDD9, LOXL2, NOD2, IL23A, BPI, TP53, C1QC, TTR, IL1A, ADGRV1, HSPB7, GPX1, NCF4, NPY, SLC46A1, GABRG1, IFNA1, KALRN, AZIN1, DPYD, MIR433, ITGB2, BAG1,
FGF20, ITPR3, MACC1, TOX, ADRB2, PPARG, STK33, EGR3, BID, FABP2, HP, FABP1, COMT, H19, HDAC9, MIR221, SLC45A3, MAMLD1, NRGN, SUV39H2, GLI3, SOS2, CTNNA3, ANGPTL4, DHCR24,
DDAH1, MIF, ABCG8, NQO1, KNG1, SP7, LRP5, ATP7B, ADAMTS19, CHRNA3, HIF1A, BRCA1, BRAF, PPARGC1A, ATM, CYP2R1, COL3A1, MMP9, HRAS, VWF, EPHA2, CHN2, DHCR7, PRKN, OGG1,
ZDHHC8, TLR3, LAMA1, MYBPC3, MMP2, GRIA3, IL12RB2, HSPA1A, MCC, NOTCH4, RAD51B, BNC2, IL3, LOXL1, MTR, SCARB1, IFNGR1, CHD5, CYP1A2, MIR34C, CACNB2, SCN1A, DDX25, GLA, IL4R,
HSPG2, RNASEL, HSD17B2, MAPT, LPIN1, ERAP2, FRZB, ATG16L1, ALOX5AP, KISS1R, TNFRSF1A, ADCYAP1R1, CARTPT, NAT2, DPF3, NOS3, CYP2B6, BCL2L11, CIITA, GAD2, HLA-DRB3, SLC2A1, PIWIL4, MTAP, COX15,
PLIN1, MIR885, DCDC2, TRAF5, ASMT, MCPH1, IL10RA, YY1, CTLA4, DKK2, KLK1, TIMP2, FLT1, HMGCR, LPAR1, RECK, TCF7, POR, FHIT, IL2, CTNNB1, AGT, CYP19A1, RAD51, ZNF512B,
CBLB, HRG, CD38, TLR2, KLK3, A4GALT, RGS4, IRF5, DLG5, ATPAF1, IRGM, HMOX1, CDH13, SORL1, GYPA, AR, CD22, FGFR1, IRAK1, SLC19A1, G6PD, ETS2, HLA-DQB1, AQP4, IL10,
SCARB2, FOXC1, MIR149, PROKR2, HSPA1B, GSTP1, LSM1, SERPINA6, HSD17B1, UGT1A7, PIK3CB, TF, CCR2, TUBB, TRIM5, PAX6, ANKH, ICOS, FMO1, UNC79, CNOT3, DNAAF4, ELN, ARRB2, DHFRP1,
ANK3, UGT2B10, DIP2C, LTC4S, EFHC1, GABRA2, SCD, IGES, BMP15, GAB1, TLR5, UCMA, NRIP1, PIP4K2A, DPP6, GC, ASIC2, GLCCI1, MTHFR, IL1B, THRA, XPNPEP2, TH, FLI1, DDAH2,
SCN5A, PHACTR2, NCAM1, KLK6, NAT8, SELE, CHAT, SGCG, AGTR1, PTPRC, IL12A, CRISPLD2, CAPN10, MIR499A, CDKN1A, OPRD1, CYP3A5, IGHMBP2, SERPINA1, HTR1B, SGTA, DNMT3B, APOA5, IL17F, CXCL16,
SKIC2, IL1R2, ABCB1, EPCAM, TGFB1, GRIN2B, IL17A, NGF, TNFSF11, EPAS1, CAMKK2, SMUG1, SLCO1C1, GHR, CHI3L1, RELN

Gene list: snp
